microRNA set: regulation of somatostatin secretion (GO:0090273)
Species: Mus musculus
Database: miEAA, GO Annotations indirect mature

microRNAs (9):
mmu-miR-136-5p mmu-miR-34b-5p mmu-miR-541-5p mmu-miR-758-3p mmu-miR-362-5p mmu-let-7b-5p mmu-miR-7b-5p mmu-miR-181a-5p mmu-miR-190a-5p
